positive regulation of amino acid metabolic process
Mus musculus, Gene Ontology annotations

Any process that activates or increases the frequency, rate or extent of the chemical reactions and pathways involving amino acid.

Identifier: GO:0045764
Synonyms: positive regulation of amino acid metabolism; positive regulation of cellular amino acid metabolic process; up regulation of amino acid metabolic process; up-regulation of amino acid metabolic process; upregulation of amino acid metabolic process
Parent terms: is a regulation of amino acid metabolic process; is a positive regulation of metabolic process
Regulates: positively regulates amino acid metabolic process
Child terms with annotated genes: positive regulation of ornithine catabolic process (1); positive regulation of ammonia assimilation cycle (1)
Aspect: biological process
Evidence codes: IMP mutant phenotype

Genes annotated directly (1):
- Ppm1k (protein phosphatase 1K (PP2C domain containing)): involved in, IMP PMID:19411760

Further genes annotated to more specific terms (2):
- Hnf4a (hepatic nuclear factor 4, alpha)
- Nr1h4 (nuclear receptor subfamily 1, group H, member 4)
